Organism: Pseudomonas aeruginosa PAO1
Source: Gene Ontology annotations
Aspect: biological process
Evidence codes: IBA biological aspect of ancestor; IDA direct assay; IMP mutant phenotype

Genes annotated directly (4):
- dctA: involved in, IDA PMID:21725012; IMP PMID:21725012
- PA5167 (C4-dicarboxylate-binding protein): involved in, IMP PMID:21725012; IBA
- PA5168 (dicarboxylate transporter): involved in, IMP PMID:21725012; IBA
- PA5169: involved in, IMP PMID:21725012

Genes annotated directly: involved in, IBA (4):
- PA0885
- PA0884 (C4-dicarboxylate-binding protein)
- PA4616 (C4-dicarboxylate-binding protein)
- PA3780 (hypothetical protein)

Further genes annotated to more specific terms (1):
- PA0119

GO term: C4-dicarboxylate transport
The directed movement of a C4-dicarboxylate into, out of or within a cell, or between cells, by means of some agent such as a transporter or pore. A C4-dicarboxylate is the anion of a dicarboxylic acid that contains four carbon atoms.
Identifier: GO:0015740
Parent terms: is a dicarboxylic acid transport
Child terms with annotated genes: fumarate transport (2); malate transport (2); succinate transport (2); aspartate transmembrane transport (2)
